# ribonucleotide binding

Organism: Homo sapiens
Source: Gene Ontology annotations
Aspect: molecular function
Further genes annotated only to more specific terms: 1545
Evidence codes: IDA direct assay

Binding to a ribonucleotide, any compound consisting of a ribonucleoside that is esterified with (ortho)phosphate or an oligophosphate at any hydroxyl group on the ribose moiety.

Genes annotated directly (1):
- PRIM1 (DNA primase subunit 1): enables, IDA PMID:24043831

Identifier: GO:0032553
Parent terms: is a nucleotide binding; is a carbohydrate derivative binding
Child terms with annotated genes: FMN binding (15); purine ribonucleotide binding (1530); pyrimidine ribonucleotide binding (2)
